SP600125
Homo sapiens, DSigDB

Evidence: kinase inhibitor profiling, LINCS panel

Targets (52):
- RPS6KA1 (ribosomal protein S6 kinase A1): 3.8% of control activity at 10uM
- TNK1 (tyrosine kinase non receptor 1): 15.0% of control activity at 10uM
- RIPK4 (receptor interacting serine/threonine kinase 4): 2.2% of control activity at 10uM
- TAOK1 (TAO kinase 1): 14.0% of control activity at 10uM
- CSNK1D (casein kinase 1 delta): 13.0% of control activity at 10uM
- ULK2 (unc-51 like autophagy activating kinase 2): 6.4% of control activity at 10uM
- BMPR1B (bone morphogenetic protein receptor type 1B): 12.0% of control activity at 10uM
- MAP2K4 (mitogen-activated protein kinase kinase 4): 0.0% of control activity at 10uM
- MAPK8 (mitogen-activated protein kinase 8): 0.0% of control activity at 10uM
- ULK1 (unc-51 like autophagy activating kinase 1): 4.2% of control activity at 10uM
- IKBKE (inhibitor of nuclear factor kappa B kinase subunit epsilon): 12.0% of control activity at 10uM
- NEK1 (NIMA related kinase 1): 15.0% of control activity at 10uM
- MKNK2 (MAPK interacting serine/threonine kinase 2): 0.0% of control activity at 10uM
- CAMKK2 (calcium/calmodulin dependent protein kinase kinase 2): 10.0% of control activity at 10uM
- PIM3 (Pim-3 proto-oncogene, serine/threonine kinase): 14.0% of control activity at 10uM
- MAP2K6 (mitogen-activated protein kinase kinase 6): 12.0% of control activity at 10uM
- MYLK (myosin light chain kinase): 0.7% of control activity at 10uM
- AAK1 (AP2 associated kinase 1): 2.6% of control activity at 10uM
- DAPK3 (death associated protein kinase 3): 3.2% of control activity at 10uM
- PLK4 (polo like kinase 4): 0.7% of control activity at 10uM
- MAP2K3 (mitogen-activated protein kinase kinase 3): 0.7% of control activity at 10uM
- IKBKB (inhibitor of nuclear factor kappa B kinase subunit beta): 13.0% of control activity at 10uM
- NUAK2 (NUAK family kinase 2): 5.8% of control activity at 10uM
- RPS6KA2 (ribosomal protein S6 kinase A2): 3.2% of control activity at 10uM
- RPS6KA6 (ribosomal protein S6 kinase A6): 3.0% of control activity at 10uM
- STK26 (serine/threonine kinase 26): 2.4% of control activity at 10uM
- MINK1 (misshapen like kinase 1): 1.9% of control activity at 10uM
- ULK3 (unc-51 like kinase 3): 11.0% of control activity at 10uM
- CHUK (component of inhibitor of nuclear factor kappa B kinase complex): 0.1% of control activity at 10uM
- CAMK1D (calcium/calmodulin dependent protein kinase ID): 13.0% of control activity at 10uM
- TTK (TTK protein kinase): 1.0% of control activity at 10uM
- MAP2K1 (mitogen-activated protein kinase kinase 1): 7.2% of control activity at 10uM
- RIOK3 (RIO kinase 3): 2.6% of control activity at 10uM
- STK24 (serine/threonine kinase 24): 1.8% of control activity at 10uM
- ANKK1 (ankyrin repeat and kinase domain containing 1): 1.0% of control activity at 10uM
- BMPR2 (bone morphogenetic protein receptor type 2): 5.0% of control activity at 10uM
- BMP2K (BMP2 inducible kinase): 0.6% of control activity at 10uM
- CDK16 (cyclin dependent kinase 16): 5.2% of control activity at 10uM
- RPS6KA5 (ribosomal protein S6 kinase A5): 12.0% of control activity at 10uM
- PHKG2 (phosphorylase kinase catalytic subunit gamma 2): 3.6% of control activity at 10uM
- MAPK10 (mitogen-activated protein kinase 10): 7.2% of control activity at 10uM
- MAPK9 (mitogen-activated protein kinase 9): 6.6% of control activity at 10uM
- MYLK4 (myosin light chain kinase family member 4): 0.3% of control activity at 10uM
- RIOK1 (RIO kinase 1): 10.0% of control activity at 10uM
- RPS6KA4 (ribosomal protein S6 kinase A4): 0.0% of control activity at 10uM; 3.4% of control activity at 10uM
- CLK2 (CDC like kinase 2): 3.4% of control activity at 10uM
- MAP2K2 (mitogen-activated protein kinase kinase 2): 6.0% of control activity at 10uM
- DAPK1 (death associated protein kinase 1): 1.4% of control activity at 10uM
- GAK (cyclin G associated kinase): 1.2% of control activity at 10uM
- CAMK1 (calcium/calmodulin dependent protein kinase I): 15.0% of control activity at 10uM
- STK16 (serine/threonine kinase 16): 1.4% of control activity at 10uM
- DAPK2 (death associated protein kinase 2): 4.1% of control activity at 10uM
